Organism: Danio rerio
Source: Gene Ontology annotations
Aspect: molecular function
Evidence codes: IBA biological aspect of ancestor; IDA direct assay; IEA electronic annotation; IPI physical interaction; ISS sequence or structural similarity

Genes annotated directly (12):
- nudt21 (nudix hydrolase 21): enables, IEA; ISS
- fxr1 (FMR1 autosomal homolog 1): enables, IEA; ISS
- rbm8a (RNA binding motif protein 8A): contributes to, IDA PMID:32502192 | enables, IEA
- pum1 (pumilio RNA-binding family member 1): enables, IDA (part of germ plasm mRNA localization; has input ccnb1) PMID:24062337; IDA PMID:30103945
- srsf1b (serine and arginine rich splicing factor 1b): enables, IBA; IEA
- dnd1 (DND microRNA-mediated repression inhibitor 1): enables, IDA PMID:20587335; IBA
- igf2bp3: enables, IDA PMID:30103945
- ncbp3 (nuclear cap binding subunit 3): enables, IEA; ISS; IBA
- zar1 (zygote arrest 1): enables, IDA PMID:27913641; IPI with zpax1 (negatively regulates translation; has input zpax1) PMID:27913641; IPI with zpax4 (negatively regulates translation; has input zpax4) PMID:27913641; IPI with zp3f.1 (negatively regulates translation; has input zp3f.1) PMID:27913641; 5 more
- stau1 (staufen double-stranded RNA binding protein 1): enables, IDA PMID:30103945
- dazl (deleted in azoospermia like): enables, IDA PMID:24496621
- srsf1a (serine and arginine rich splicing factor 1a): enables, IBA; IEA

Genes annotated directly: enables, IBA (86):
- actr8 (actin related protein 8)
- atxn2 (ataxin 2)
- atxn2l (ataxin 2 like)
- celf3a (cugbp, Elav-like family member 3a)
- celf3b (cugbp, Elav-like family member 3b)
- celf4 (CUGBP, Elav-like family member 4)
- cirbpb (cold inducible RNA binding protein b)
- cluhb
- cnbpa (CCHC-type zinc finger, nucleic acid binding protein a)
- cnbpb (CCHC-type zinc finger, nucleic acid binding protein b)
- cstf2 (cleavage stimulation factor subunit 2)
- cstf3 (cleavage stimulation factor subunit 3)
- ddx17 (DEAD-box helicase 17)
- ddx21 (DExD-box helicase 21)
- ddx39aa (DExD-box helicase 39Aa)
- ddx39b (DExD-box helicase 39B)
- ddx3xa (DEAD-box helicase 3 X-linked a)
- ddx3xb (DEAD-box helicase 3 X-linked b)
- ddx43 (DEAD-box helicase 43)
- ddx5 (DEAD-box helicase 5)
- ddx6 (DEAD-box helicase 6)
- ddx61 (DEAD (Asp-Glu-Ala-Asp) box helicase 61)
- eif4a3 (eukaryotic translation initiation factor 4A3)
- eif4g1a (eukaryotic translation initiation factor 4 gamma, 1a)
- eif4g2b (eukaryotic translation initiation factor 4, gamma 2b)
- eif4g3a (eukaryotic translation initiation factor 4 gamma, 3a)
- g3bp1 (G3BP stress granule assembly factor 1)
- hdlbpa (high density lipoprotein binding protein a)
- hnrnpa0a (heterogeneous nuclear ribonucleoprotein A0a)
- hnrnpk (heterogeneous nuclear ribonucleoprotein K)
- khdrbs2 (KH RNA binding domain containing, signal transduction associated 2)
- lin28aa (lin-28 RNA binding posttranscriptional regulator Aa)
- lsm14aa
- lsm14ab
- lsm14b (LSM family member 14B)
- lsm8 (LSM8 homolog, U6 small nuclear RNA associated)
- mrpl1 (mitochondrial ribosomal protein L1)
- mrpl12 (mitochondrial ribosomal protein L12)
- mrps7 (mitochondrial ribosomal protein S7)
- nanos1 (nanos homolog 1)
- nanos3 (nanos homolog 3)
- nova2 (NOVA alternative splicing regulator 2)
- nucleolin (nucleolin multifunctional protein)
- pcbp3 (poly(rC) binding protein 3)
- poldip3 (polymerase (DNA-directed), delta interacting protein 3)
- ptbp1b (polypyrimidine tract binding protein 1b)
- ptbp2a (polypyrimidine tract binding protein 2a)
- ptbp2b (polypyrimidine tract binding protein 2b)
- ptbp3 (polypyrimidine tract binding protein 3)
- pum3 (pumilio RNA-binding family member 3)
- qki2 (QKI, KH domain containing, RNA binding 2)
- qkia (QKI, KH domain containing, RNA binding a)
- rbfox1 (RNA binding fox-1 homolog 1)
- rbfox1l (RNA binding fox-1 homolog 1, like)
- rbfox3a (RNA binding fox-1 homolog 3a)
- rbfox3b (RNA binding fox-1 homolog 3b)
- rbm15 (RNA binding motif protein 15)
- rbm25a (RNA binding motif protein 25a)
- rbm25b (RNA binding motif protein 25b)
- rbm4.1 (RNA binding motif protein 4.1)
- rbm46 (RNA binding motif protein 46)
- rbm47 (RNA binding motif protein 47)
- rbpms2a
- rc3h1b (ring finger and CCCH-type domains 1b)
- rpl24 (ribosomal protein L24)
- rpl35 (ribosomal protein L35)
- samd4a (sterile alpha motif domain containing 4A)
- sf1 (splicing factor 1)
- si:ch1073-335m2.2 (si:ch1073-335m2.2)
- si:ch211-89o9.4 (si:ch211-89o9.4)
- snrnp35 (small nuclear ribonucleoprotein 35 (U11/U12))
- spen (spen family transcriptional repressor)
- srbd1 (S1 RNA binding domain 1)
- srsf6a (serine and arginine rich splicing factor 6a)
- srsf9 (serine and arginine rich splicing factor 9)
- stau2 (staufen double-stranded RNA binding protein 2)
- supt5h (SPT5 homolog, DSIF elongation factor subunit)
- thoc2 (THO complex 2)
- trnau1apa (tRNA selenocysteine 1 associated protein 1a)
- trnau1apb (tRNA selenocysteine 1 associated protein 1b)
- upf3b
- ythdf2 (YTH N6-methyladenosine RNA binding protein F2)
- zc3h11a (zinc finger CCCH-type containing 11A)
- zc3h12aa (zinc finger CCCH-type containing 12Aa)
- zc3h12ab (zinc finger CCCH-type containing 12Ab)
- zgc:110045 (zgc:110045)

Genes annotated directly: enables, IEA (8):
casc3 sb:cb81 si:dkey-17o15.2 snrpc zfp36l1a zfp36l2 zgc:114130 zgc:162730

Genes annotated directly: enables, ISS (5):
mettl3, ncbp2, park7, tdrd7a, tdrd7b

Genes annotated directly: enables, ISS; IBA (8):
cluha cpsf6 esrp1 esrp2 lin28ab mettl14 n4bp1 rbmx

Genes annotated directly: enables, IEA; IBA (5):
- slbp
- luc7l (LUC7-like (S. cerevisiae))
- edc3
- sf3b1 (splicing factor 3b, subunit 1)
- rbm42 (RNA binding motif protein 42)

Further genes annotated to more specific terms (52):
hnrnpa3, hnrnpa1a, fubp1, ireb2, angel2, igf2bp2b, khsrp, secisbp2l, cpeb4b, larp4aa, rbm24b, exosc9, elavl2, ilf3b, slc75a1, rbms1a, zc3h12b, igf2bp1, cpeb3, cpeb2, serbp1a, si:dkey-224k5.13, shfl, rbm24a, ago2,
si:dkey-54i3.2, larp4b, cryz, tial1, cpeb4a, elavl4, unk, si:dkey-23a17.3, si:dkeyp-104f11.4, qkib, pabpc1a, tut1, hnrnpca, elavl1b, igf2bp2a, lrpprc, csdc2b, cpeb1b, carhsp1, elavl1a, celf2, eif3d, elavl3, serbp1b, celf1,
dazap1, rbms3

GO term: mRNA binding
Binding to messenger RNA (mRNA), an intermediate molecule between DNA and protein. mRNA includes UTR and coding sequences, but does not contain introns.
Identifier: GO:0003729
Parent terms: is a RNA binding
Child terms with annotated genes: mRNA 3'-UTR binding (61); iron-responsive element binding (1); triplet codon-amino acid adaptor activity (4); selenocysteine insertion sequence binding (2); mRNA cap binding (2); mRNA CDS binding (2); sequence-specific mRNA binding (2)
